# lymphoid lineage cell migration into thymus

Organism: Homo sapiens
Source: Gene Ontology annotations
Aspect: biological process
Evidence codes: IEA electronic annotation; IMP mutant phenotype

The movement of a lymphoid lineage cell (also called a lymphoid lineage restricted progenitor cell) into the thymus. Lymphoid lineage cells enter and exit the thymus several times as part of this process.

Genes annotated directly (2):
- FOXN1 (forkhead box N1): involved in, IEA
- BCL11B (BCL11 transcription factor B): involved in, IMP PMID:27959755

Identifier: GO:0097535
Synonyms: lymphoid lineage restricted progenitor cell migration into thymus
Parent terms: is a lymphoid lineage cell migration
